# miR-277-3p

Organism: Drosophila melanogaster
Source: TargetScan Fly 7.2
Method: predicted from conserved seed matches in 3' UTRs; 8mer sites are usually the strongest, then 7mer-m8 and 7mer-A1

Predicted targets whose best site is 7mer-a1 (262):
CG9467, CG10175, salr, Alg10, Fit1, Hmgcl, CG15472, Snoo, Spx, ScsbetaG, p, AhcyL1, CG6683, dysc, CG1910, CG10616, Nf1, mtSSB, AdoR, Sfxn2, CG30427, CrebA, tna, tipE, Akh,
CG3618, Atg7, CG16868, CG9114, Cftr, Drep2, Osi9, twf, LUBEL, Ret, Inx2, Met, NK7.1, car, Lgr3, sl, Pkc53E, tau, CG32354, CG1943, Gapdh2, CG15514, CG12643, sbb, CG17211,
Nsun2, Ehbp1, Pgant1, Phb2, pcs, mub, ttv, Dnz1, CG32137, Orct2, CHES-1-like, fend, Dpp10, CG43736, SclA, Pak3, CG8841, CG15034, CCT1, sv, Abi, side-V, Naa20A, scramb2, jing,
CG6028, REPTOR, CG46244, dbo, ALiX, CBP, fkh, loaf, Dop2R, ArfGAP1, sdk, HtrA2, CG10555, sgl, CG7309, CG1607, Toll-6, prom, Aef1, Ccdc58, CG4911, CG9717, CG8617, side-VII, CG32206,
CG10077, CG5746, CG11634, Rdl, CG11811, Ac76E, CG8888, Chd64, Rbp6, fra, Src64B, CG46280, CG17121, AsnRS, ems, CG31191, Hsp60A, krz, CG6280, Mgtor, Kap-alpha1, CG6678, Tom40, CG4004, p53,
GABA-B-R1, CG1172, Ptp36E, pAbp, CG7453, DopEcR, SclB, gem, Cyp4g15, CG4676, CG5026, CG4853, beat-IIIa, twz, hbt, Psa, nSMase, Ser, Pur-alpha, Hsc70-5, elav, rin, cnc, COX7A, CG10803,
CG4593, Baldspot, yellow-f, Tango11, aux, Arp2, Invadolysin, CG1941, cos, CG34155, Bacc, yin, PpD3, norpA, CG2104, LIMK1, CG3655, CG33639, CG18265, smog, Mbs, CG7943, scrt, larp, Atx2,
sff, Ptp4E, brat, nst, Ubc4, dtn, CG42613, CG43759, Vinc, Prosbeta5R2, CG3368, Tyler, AP-1gamma, fz, CoRest, Gclc, Tsp96F, unk, Ca-alpha1T, ds, CG34398, Lar, js, Ocrl, Rpe,
ptc, tral, fs(1)h, jim, viaf, PsGEF, sob, CAH9, CG8547, Tsp42Ee, Toll-7, CG1907, kek1, CG9663, Grip84, gpp, stx, myd, cv-c, Dg, PAN3, Khc-73, Golgin245, Phb1, CG5339,
MtnB, eEF1alpha1, CG8611, SK, Cph, wech, Tab2, drd, CG17019, RhoGAP71E, Got1, sli, Sik2, EcR, Arpc5, CG14257, prtp, Oga, spri, Gbeta13F, CG43066, side-IV, NetB, Dark, ovo,
rig, dac, CG15278, zip, Not11, Dll, Ufsp2, Hs6st, lace, side-VI, Trf2, CG8861

Predicted targets whose best site is 7mer-m8 (411):
5-HT7, ACC, Ace, AdamTS-A, Adar, AIMP3, alpha-Man-Ib, aPKC, aqz, Atg10, ATPsyndelta, axed, Axn, B4, bab2, beat-Ic, beta-Spec, Bhmt, BOD1, bol, bowl, bru1, Bsg, bt, btsz,
Camta, CanA-14F, CARPA, CARPB, Cbs, CCT3, CD98hc, Cdc42, Cf2, CG10055, CG10353, CG10376, CG10512, CG10602, CG11000, CG11007, CG11109, CG11168, CG11626, CG12107, CG12213, CG12237, CG12347, CG12531, CG12814,
CG12912, CG12948, CG13026, CG13039, CG13067, CG13203, CG13300, CG1354, CG13551, CG13928, CG14043, CG14194, CG14230, CG14322, CG1440, CG14402, CG14459, CG14634, CG15236, CG15387, CG15431, CG1620, CG16779, CG16799, CG17068,
CG17075, CG17163, CG17242, CG17290, CG1847, CG2162, CG2278, CG2321, CG2818, CG30273, CG30377, CG31016, CG31075, CG31140, CG32100, CG32219, CG32276, CG32333, CG32683, CG33111, CG33288, CG34148, CG34276, CG34313, CG34342,
CG34375, CG34377, CG34417, CG3548, CG3588, CG3760, CG42238, CG42258, CG42269, CG42337, CG42340, CG42346, CG4238, CG42455, CG42502, CG42534, CG42673, CG42676, CG43078, CG4313, CG43338, CG4360, CG43732, CG43739, CG43795,
CG43901, CG44085, CG44422, CG45075, CG4511, CG4520, CG46306, CG46308, CG46315, CG46318, CG46319, CG46321, CG4820, CG4962, CG5079, CG5447, CG5644, CG5937, CG5946, CG6118, CG6614, CG7031, CG7330, CG7606, CG7639,
CG8475, CG8539, CG8635, CG8671, CG9135, CG9265, CG9626, CG9815, CG9896, ChT, Cirl, ClC-c, cm, cmet, cnn, Cpr47Ea, crol, ct, Cyp1, Cyp6a16, Cyp6a18, Dad, Deaf1, Dhps, dib,
Diedel3, DIP-alpha, disp, dlg1, Dop1R1, dpr10, dpr13, dpr14, dpr6, drk, Drl-2, Dronc, Dscam4, Dyrk3, E(bx), eas, ebi, ed, edl, EDTP, eEF1alpha2, eEF1gamma, Egfr, eIF2gamma, eIF4H1,
EloB, eloF, enc, EndoA, Etf-QO, euc, fabp, Fas1, Fas3, Fatp1, fbl, FBXO11, Flo2, flw, FucT6, fwe, GAA1, galla-1, Galphao, Gba1b, GC1, gce, Gga, Girdin, Glut4EF,
GlyT, Got2, Gprk2, gprs, GramD1B, grh, gsb-n, GstZ2, hbs, heca, Hem, His3.3B, Hk, hlk, Hr3, Hsp27, hth, HUWE1, Hyccin, ImpE1, Ip6k, Irp-1B, jeb, Kah, Klp10A,
Kr-h1, kuz, l(3)L1231, LamC, Lap1, Larp4B, lic, Lmpt, lncRNA:CR43337, lost, LPCAT, Lsd-2, LysP, Mal-B2, mamo, mdy, meso18E, MetRS-m, mio, Miro, Mkk4, MKP-4, Mnat9, mnb, Moe,
msi, msn, Mtch, mtgo, Mtmr6, Mtpalpha, mts, Mur2B, mxt, Myo31DF, nAChRalpha7, Ndae1, nec, neur, Nmdar2, nmo, Nmt, Nrd1, nrm, nvy, Oamb, Octalpha2R, Odc2, ome, opm,
ord, osa, OtopLc, P5CS, para, Patronin, pcx, Pdfr, Pef, Pi3K21B, pins, Pis, Pkc98E, plum, Pmi, pnut, ppk11, ppk26, PrBP, prel, Prosalpha6, Prp5, ps, Ptpmeg2, put,
Pvf3, Rab6, RabX4, RabX6, Raf, Ras64B, rau, rdgB, rdgBbeta, reb, Rep, rgn, rhea, RhoGAP15B, RhoGAP92B, RhoGAP93B, RhoGDI, Ric, Rilpl, Rnb, robo1, RpL41, Samuel, Sap30, Sap47,
Sbf, scny, sdt, Sec16, shakB, shg, side-VIII, Sidpn, sif, sigmar, sima, Sk2, SKIP, slgA, sns, Snx1, Snx17, Snx27, spdi, Spec2, sqd, sqh, Su(Tpl), Sytbeta, Tektin-C,
temp, ths, Tim9a, Tina-1, Tmem214, Tollo, Tpst, Trf4-1, trio, TrpRS, trv, tsl, Tsp42Eg, Tsp66E, tun, twr, U4-U6-60K, unc-104, unc-5, uncNacbeta, Upf1, Upf2, usp, Usp16-45, Vang,
vib, vnc, Vps28, vsg, wb, Wdr62, wnd, xmas, Yp2, ZIPIC, Ziz

Predicted targets whose best site is 8mer (339):
14-3-3zeta, 2mit, ab, Ac13E, Acat1, Acbp6, Ack-like, AkhR, alpha-Spec, alt, amon, Aprt, Art4, ATP8B, Atpalpha, ATPCL, Axud1, bbg, Bcat, BckdhA, beat-Ia, beat-IIb, bib, Blimp-1, Bmcp,
bor, brp, bru3, BuGZ, C15, Cad74A, Cad87A, CadN, CadN2, Calx, casp, Cda4, Cfp1, CG10098, CG10194, CG10195, CG10516, CG1105, CG11134, CG11241, CG11247, CG11883, CG12123, CG12713, CG12768,
CG12773, CG12880, CG13085, CG13124, CG13126, CG13293, CG13739, CG13857, CG13917, CG13954, CG14312, CG14856, CG14883, CG15093, CG15449, CG15894, CG1677, CG17193, CG17803, CG17896, CG1986, CG2617, CG2852, CG30391, CG31064,
CG31156, CG31548, CG31808, CG32066, CG32099, CG32195, CG32267, CG32767, CG32815, CG33095, CG33096, CG33303, CG3358, CG34141, CG34159, CG34316, CG34461, CG3603, CG3638, CG3663, CG3902, CG42663, CG42806, CG43366, CG43861,
CG4393, CG43954, CG44153, CG44250, CG44314, CG4455, CG45086, CG45263, CG4558, CG4592, CG4594, CG4596, CG46320, CG5805, CG6006, CG6230, CG6638, CG6659, CG6959, CG6984, CG7601, CG8132, CG8301, CG8641, CG8778,
CG8839, CG9368, CG9547, CG9784, CG9932, chinmo, chn, Chs2, comm2, Corin, Cow, Cpr64Ac, Ctr1A, Cyfip, Dbct, DCP2, DIP-kappa, Dp1, dpr11, dpr2, dpr4, Drep4, Dscam1, Dscam2, Dscam3,
dsx-c73A, ec, Echs1, eEF5, Eogt, Etfb, ex, fest, fid, Fili, fliI, fne, fred, fz2, Galk, Galphas, gammaCOP, Gasp, GC, Gcat, GCS2beta, Ggamma1, Ggamma30A, GluRIB, GMF,
GstT1, gukh, HemK1, Hibch, hid, HIP, HIP-R, Hip14, Hipk, HmgD, hng2, how, Hs3st-B, Hsc70-1, Hydr2, I-2, if, Imp, inc, Indy, Jon25Bii, jub, KaiR1D, kek2, kmr,
Kpc1, l(3)neo38, l(3)psg2, Lasp, lawc, LRP1, LRR, m, m-cup, mahe, Mccc1, Mccc2, Mdh1, mei-P26, MetRS, Miga, mim, Mp, MRP, Mrp4, Mrp5, Mrtf, MTF-1, Mtl, mtt,
nAChRalpha1, nAChRalpha5, nAChRalpha6, NaCP60E, Ndf, Nep3, nkd, Nop60B, Nrx-1, Nxf3, nyo, Obp50b, Oli, Osi12, otk, Pak, par-1, path, Pbgs, Pde1c, Pde9, pdgy, pdm3, Pfdn5, Pgant5,
Pgant9, Pka-R1, pod1, Polr2G, porin, Prat, Proc-R, promL, pros, Prosap, pxb, r-l, Rab26, Rab3, RabGGTb, RasGAP1, Remo, Rfx, RhoGAP100F, RhoGEF64C, ric8a, Rim, Rip11, RN-tre, Rok,
Root, rost, Rpi, RYBP, sca, scb, SCOT, scrib, scu, Sdc, Sema1a, Sema2a, Sema2b, Sfxn1-3, SiaT, sick, side, slo, slp1, sm, smal, smo, Smox, spir, ssp2,
strat, Stt3A, superdeath, Sur-8, swi2, Syt1, Syt12, Syx1A, tai, Task6, Tbh, Tdh, Teh4, Tis11, tkv, TM9SF3, Tmtc3, toc, TRAM, Tsp3A, Tsp86D, tsr, tty, tyn, Usp10,
Usp30, vap, Vap33, Vav, vimar, wal, witty, wrm2, wwk, X11L, yip2, yrt, ZAP3, zfh1
